Organism: Homo sapiens
Source: DSigDB
Evidence: PubChem bioassay activity

Targets (8):
- NPC1 (NPC intracellular cholesterol transporter 1): Potency 2.5929 uM
- THPO (thrombopoietin): Potency 0.0398 uM
- SMN2 (survival of motor neuron 2, centromeric): Potency 3.9811 uM
- PKM (pyruvate kinase M1/2): Potency 7.9433 uM
- ATAD5 (ATPase family AAA domain containing 5): Potency 0.8196 uM
- CYP1A2 (cytochrome P450 family 1 subfamily A member 2)
- RAB9A (RAB9A, member RAS oncogene family): Potency 2.3109 uM
- EHMT2 (euchromatic histone lysine methyltransferase 2): Potency 7.9433 uM

Compound: hydralazine
